protein histidine kinase binding
Schizosaccharomyces pombe, Gene Ontology annotations

Binding to a protein histidine kinase.

Identifier: GO:0043424
Synonyms: histidine kinase binding; histidine-protein kinase binding; protein-histidine kinase binding
Parent terms: is a protein kinase binding
Aspect: molecular function
Evidence codes: IBA biological aspect of ancestor; IEA electronic annotation

Genes annotated directly (1):
- mpr1 (histidine-containing response regulator phosphotransferase Mpr1): enables, IEA; IBA
